Organism: Homo sapiens
Source: ChEA3 tissue library, pancreas
Content: genes co-expressed with the factor in samples of this tissue

Co-expressed genes (300):
KIF15, BRIP1, RBL1, DNMT1, BLM, MCM8, CIT, KNL1, STIL, ORC1, ARHGAP11B, TACC3, CHAF1A, COTL1, WDR62, POLQ, KIF24, GEN1, KNTC1, PAXIP1, HOXB7, HELLS, DNA2, CENPF, BRCA2,
RAD54L, CLSPN, CHEK1, GTSE1, ZNF296, NEIL3, E2F8, GINS1, NCAPH, POLE, NFYC, KIF4A, OSBPL1A, KIF14, INCENP, UHRF1, TYMS, GRK6, E2F1, GATA2, ESPL1, WDR76, MCM10, FANCI, RAD51,
FAM111B, TRIP13, CENPI, CCNF, MCOLN2, KIF22, CEP128, EZH2, MTHFD1, SGO1, RGS19, MCM4, CDCA7L, RBM38, SKA1, SPAG5, MRE11, SPC24, SMC4, CGAS, HAUS8, SLX4, POLA2, TICRR, NFATC1,
MCM5, CCNE1, MCM3, KIF23, MYBL1, PRC1, MKI67, PLK1, MCM2, BRME1, MELK, TCOF1, RP11-55J15.2, CKAP2L, NDE1, HASPIN, ZIC5, BUB1B, NCAPG2, TEDC2, UTP14A, ANXA2R, P2RX5, MTBP, CHAF1B,
ATAD2, KIF18B, NSD2, EXO1, CIP2A, NCAPG, FIRRM, POLE2, DHX37, DTL, DIAPH3, OTX1, MYBL2, KIF11, FAM81A, SKA3, AFG2A, PUS1, GRWD1, CEP78, GPATCH1, CDCA7, RAD54B, NDC80, MGME1,
DHFR, CDCA5, TRIM59, CENPO, ODF2, BIRC5, KIFC1, FASTKD4, ZBTB35, TTF2, RBP7, KIF18A, THOC5, RNASEH2A, CCDC150, NOP56, NUP107, HERC4, PSRC1, CRLF3, CHEK2, PRIM2, KIF20B, ARHGEF39, RP11-705C15.2,
TROAP, TPX2, KIF2C, CDC45, SLFNL1, HJURP, NUSAP1, DBF4B, ARHGAP11A, DSCC1, CDCA8, TOP3A, BUB1, TBC1D31, CENPE, ZNF215, DLX2, ATAD5, AUNIP, EOMES, MMS22L, SHCBP1, MCM6, SLFN12, ACOT7,
NAP1L4, SMC2, SATB2, PKMYT1, CABYR, BCL2L12, TRAIP, TK1, SPECC1, ARRB2, NF2, ZWINT, LETM1, TMPO, RACGAP1, SGO2, EXOSC2, ZWILCH, PPARGC1B, RFLNB, CDC7, CENPM, CDC25A, DLX4, TAF4B,
FANCA, LMNB1, PFAS, CDCA4, GRK1, DDIAS, CENPH, EXOSC10, LYAR, PDE6G, MCM7, CDT1, EME1, BARD1, MYBBP1A, MAP4K2, HENMT1, HROB, ASPM, SMC6, TMEM156, NCAPD3, QTRT2, NOL9, ZNF695,
ERCC6L, FAM86C1P, LIG1, CDC20, FAM53A, TOMM40, RAD18, CEP192, AURKA, ZNF367, STK4, RUVBL2, PARPBP, WDHD1, EPB41L2, MYB, SLF1, LRFN1, CASP2, ESCO2, PIF1, PLK4, SLC25A19, ECT2, ARMC7,
CPAP, CCZ1B, GPIHBP1, CBL, CRYBG1, SNX5, ALYREF, CCDC15, DSN1, PTPN14, CEP250, ELMOD1, LMNB2, SLC35F2, ATP8B3, ZGRF1, CTPS1, SPDL1, CKAP2, CEP72, HMGB2, SMIM45, ADISSP, LAG3, NOC2L,
DDX12P, NASP, UNG, VAX1, LIN9, CCDC137, BTNL9, RHOG, FBXO5, NUP155, RP11-686D22.7, SLC47A1, CENPL, FANCB, ANLN, SARS2, METTL8, MAP3K14, OSR2, TIMELESS, KIF20A, FIGNL1, TP53, TLR6, CCNA2

Transcription factor: E2F2 (E2F transcription factor 2)
